# positive regulation of cAMP/PKA signal transduction

Organism: Xenopus tropicalis
Source: Gene Ontology annotations
Aspect: biological process
Evidence codes: IBA biological aspect of ancestor

Any process that activates or increases the frequency, rate or extent of cAMP/PKA signal transduction.

Genes annotated directly (3):
- adcyap1 (adenylate cyclase activating polypeptide 1 (pituitary)): involved in, IBA
- mc1r (melanocortin 1 receptor): involved in, IBA
- vip (vasoactive intestinal peptide): involved in, IBA

Identifier: GO:0141163
Synonyms: positive regulation of cAMP/PKA signaling
Parent terms: is a regulation of cAMP/PKA signal transduction; is a positive regulation of intracellular signal transduction
Regulates: positively regulates cAMP/PKA signal transduction
